GO term: Myb complex
Species: Bos taurus
Database: Gene Ontology annotations
Description: A multisubunit complex consisting of Myb and other proteins that regulates site specific DNA replication, gene amplification and transcriptional repression.
Identifier: GO:0031523
Synonyms: Myeloblastosis proto-oncogene protein complex
Parent terms: is a nuclear protein-containing complex
Aspect: cellular component
Evidence codes: IBA biological aspect of ancestor

Genes annotated directly (1):
- LIN37 (lin-37 DREAM MuvB core complex component): part of, IBA
